Organism: Homo sapiens
Source: Enrichr library PFOCR Pathways 2023
Set type: genes read from a pathway figure of a published paper
Resource: https://pfocr.wikipathways.org/

Genes (9):
- DYRK2 (dual specificity tyrosine phosphorylation regulated kinase 2)
- GLI1 (GLI family zinc finger 1)
- GLI2 (GLI family zinc finger 2)
- GLI3 (GLI family zinc finger 3)
- GSK3B (glycogen synthase kinase 3 beta)
- REN (renin)
- REN1
- SMO (smoothened, frizzled class receptor)
- SUFU (SUFU negative regulator of hedgehog signaling)

Gene list: PMC2743241 F1
Study: PMC2743241
